Organism: Homo sapiens
Source: PanglaoDB
Organ: Brain
Germ layer: Ectoderm

Canonical markers (4):
PRSS12, NPY, CCK, SST

Other markers (23):
- TAC1 (tachykinin precursor 1)
- ABHD2 (abhydrolase domain containing 2, acylglycerol lipase)
- PPP1R1B (protein phosphatase 1 regulatory inhibitor subunit 1B)
- PDE10A (phosphodiesterase 10A)
- DPF1 (double PHD fingers 1)
- ATXN1 (ataxin 1)
- SFXN5 (sideroflexin 5)
- FXYD7 (FXYD domain containing ion transport regulator 7)
- ARHGDIG (Rho GDP dissociation inhibitor gamma)
- CCDC85C (coiled-coil domain containing 85C)
- SCN2B (sodium voltage-gated channel beta subunit 2)
- SPOCK1 (SPARC (osteonectin), cwcv and kazal like domains proteoglycan 1)
- NKX2-2 (NK2 homeobox 2)
- CLASP2 (cytoplasmic linker associated protein 2)
- PENK (proenkephalin)
- GRM5 (glutamate metabotropic receptor 5)
- CXCL14 (C-X-C motif chemokine ligand 14)
- DUSP26 (dual specificity phosphatase 26)
- NRGN (neurogranin)
- GPR88 (G protein-coupled receptor 88)
- MRTFB (myocardin related transcription factor B)
- SERPINI1 (serpin family I member 1)
- NEGR1 (neuronal growth regulator 1)

Cell type: Neuroendocrine cells
